microRNA set: UAGAGGA
Species: Homo sapiens
Database: miEAA, miRBase Seed family mature

microRNAs (1):
hsa-miR-877-5p
